# muscle cell of abdominal 3 ventral longitudinal muscle 3

Organism: Drosophila melanogaster
Source: FlyBase phenotype annotations (phenotypic class, or the anatomical structure affected)

Any muscle cell (FBbt:00005074) that is part of some abdominal 3 ventral longitudinal muscle 3 (FBbt:00058573).

Genes whose perturbation gives this phenotype (2):
- Fas3 (Fasciclin 3): Fas3<Mhc.PC> PMID:9374410; Fas3<E25> PMID:9374410
- Tig (Tiggrin): Tig<x> PMID:9521906

Identifier: FBbt:00000759
Synonyms: A3 VL3 cell
Parent terms: is a muscle cell of A1-7 ventral longitudinal muscle 3; is a abdominal 3 ventral longitudinal muscle cell; part of abdominal 3 ventral longitudinal muscle 3
